microRNA set: RP11-500G22.2
Species: Homo sapiens
Database: miEAA, NPInter mature

microRNAs (4):
- hsa-miR-199a-5p
- hsa-miR-199b-5p
- hsa-miR-3129-5p
- hsa-miR-134-5p
